Organism: Canis lupus familiaris
Source: Gene Ontology annotations
Aspect: biological process
Evidence codes: IBA biological aspect of ancestor; IEA electronic annotation

Genes annotated directly: involved in, IEA (16):
ABL1, FBH1, FIGNL1, FIRRM, MAD2L2, MAGEF1, PARPBP, PLK1, POLQ, RADX, RIF1, RMI2, SENP3, SMCHD1, TP53BP1, UBQLN4

Genes annotated directly: involved in, IBA; IEA (5):
KLHL15, CGAS, SHLD1, HELB, FANCB

GO term: negative regulation of double-strand break repair via homologous recombination
Any process that stops, prevents, or reduces the frequency, rate or extent of double-strand break repair via homologous recombination.
Identifier: GO:2000042
Synonyms: negative regulation of HDR; negative regulation of homologous recombinational repair; negative regulation of homology-directed repair; negative regulation of HRR; negative regulation of Rad51-dependent recombinational repair; negative regulation of Rhp51-dependent recombinational repair
Parent terms: is a regulation of double-strand break repair via homologous recombination; is a negative regulation of DNA recombination; is a negative regulation of double-strand break repair
Regulates: negatively regulates double-strand break repair via homologous recombination
